Organism: Homo sapiens
Source: Rat Genome Database disease ontology annotations
Evidence codes: IAGP association of genotype and phenotype

Genes annotated directly (1):
- FBXO43 (F-box protein 43): IAGP from ClinVar; IAGP from OMIM; IAGP from ClinVar PMID:25741868

Disease: oocyte/zygote/embryo maturation arrest 12
An oocyte/zygote/embryo maturation arrest that is characterized by female infertility due to early embryonic arrest and that has material basis in homozygous mutation in the FBXO43 gene on chromosome 8q22.2.
Identifier: DOID:0061314
Synonyms: oocyte maturation defect 12; OOMD12; OZEMA12
Parent terms: is a autosomal recessive disease; is a oocyte/zygote/embryo maturation arrest; is a Female Infertility
